Organism: Mus musculus
Source: miEAA, miRWalk GO mature

microRNAs (6):
- mmu-miR-124-3p
- mmu-miR-149-5p
- mmu-miR-181a-5p
- mmu-miR-24-3p
- mmu-miR-340-5p
- mmu-miR-34b-5p

microRNA set: GO0043981 histone h4 k5 acetylation
